Organism: Homo sapiens
Source: Harmonizome dataset GO Biological Process Annotations 2023
Set type: biological process
Association: gene-biological process associations from curated gene annotations
Measurement: association by literature curation

Genes (18):
ACTL6B ADGRB3 ANKS1A APP B4GALT5 B4GALT6 C1QA C3 CLN5 CX3CL1 EPHA8 FARP2 LGI4 MTCH1 PICK1 RND1 SCARF1 SRRM4

Set: neuron maturation
A developmental process, independent of morphogenetic (shape) change, that is required for a neuron to attain its fully functional state. (Gene Ontology, GO_0042551)
Link: http://amigo.geneontology.org/amigo/term/GO_0042551
